M15.43
Homo sapiens, BloodGen3 blood transcription modules

Module aggregate: A35
Method: co-expression across 16 blood transcriptome conditions

Genes (30):
TMEM176A, CAMK2G, HIP1, CLEC4E, FYB1, PLXNC1, HS.467586, MEFV, H2BC6, RCN3, COP1, GAST, LOC440900, CPEB4, LRRC25, TXNRD1, SVIL, TNFSF14, COL18A1, CPQ, H3C4, DHRS13, STOM, GSN, MCTP1,
LOC646144, IGF1R, TLE3, MTMR3, PTPRC
